# negative regulation of glial cell differentiation

Organism: Homo sapiens
Source: Harmonizome dataset GO Biological Process Annotations
Set type: biological process
Association: gene-biological process associations from curated gene annotations
Measurement: association by literature curation

Any process that stops, prevents, or reduces the frequency, rate or extent of glia cell differentiation. (Gene Ontology, GO_0045686)

Genes (24):
- ATF5 (activating transcription factor 5)
- CTNNB1 (catenin beta 1)
- DAB1 (DAB adaptor protein 1)
- DLX1 (distal-less homeobox 1)
- DLX2 (distal-less homeobox 2)
- DRD3 (dopamine receptor D3)
- DUSP10 (dual specificity phosphatase 10)
- F2 (coagulation factor II, thrombin)
- FGFR3 (fibroblast growth factor receptor 3)
- GPR37L1 (G protein-coupled receptor 37 like 1)
- HES1 (hes family bHLH transcription factor 1)
- HES5 (hes family bHLH transcription factor 5)
- ID2 (inhibitor of DNA binding 2)
- ID4 (inhibitor of DNA binding 4)
- LIN28A (lin-28 RNA binding posttranscriptional regulator A)
- LINGO1 (leucine rich repeat and Ig domain containing 1)
- MYCN (MYCN proto-oncogene, bHLH transcription factor)
- NF1 (neurofibromin 1)
- NKX6-1 (NK6 homeobox 1)
- NKX6-2 (NK6 homeobox 2)
- NOG (noggin)
- NOTCH1 (notch receptor 1)
- NR2E1 (nuclear receptor subfamily 2 group E member 1)
- NTRK3 (neurotrophic receptor tyrosine kinase 3)

Link: http://amigo.geneontology.org/amigo/term/GO:0045686
